MP_ABNORMAL_MIDDLE_EAR_MORPHOLOGY
Mus musculus, MSigDB 2026.2.Mm, Mammalian Phenotype Ontology

any structural anomaly of any components of the tympanic cavity or its ossicles

Exact source: MP:0000049

Members (92):
- Fgfr1 (fibroblast growth factor receptor 1)
- Tgif1 (TGFB-induced factor homeobox 1)
- Dusp6 (dual specificity phosphatase 6)
- Adcy9 (adenylate cyclase 9)
- Fbxo11 (F-box protein 11)
- Osr2 (odd-skipped related 2)
- Lmna (lamin A)
- Hapln1 (hyaluronan and proteoglycan link protein 1)
- Chd7 (chromodomain helicase DNA binding protein 7)
- Psph (phosphoserine phosphatase)
- Prkra (protein kinase, interferon inducible double stranded RNA dependent activator)
- Mecom (MDS1 and EVI1 complex locus)
- Isl1 (ISL1 transcription factor, LIM/homeodomain)
- Ift140 (intraflagellar transport 140)
- Tbx1 (T-box 1)
- Gbx2 (gastrulation brain homeobox 2)
- Naglu (alpha-N-acetylglucosaminidase (Sanfilippo disease IIIB))
- Rara (retinoic acid receptor, alpha)
- Traf6 (TNF receptor-associated factor 6)
- Scube3 (signal peptide, CUB domain, EGF-like 3)
- Tulp4 (TUB like protein 4)
- Nog (noggin)
- H13 (histocompatibility 13)
- Hoxa2 (homeobox A2)
- Eya4 (EYA transcriptional coactivator and phosphatase 4)
- Pbx1 (pre B cell leukemia homeobox 1)
- Bmp7 (bone morphogenetic protein 7)
- Nabp2 (nucleic acid binding protein 2)
- Fgfr3 (fibroblast growth factor receptor 3)
- Sall4 (spalt like transcription factor 4)
- Emx2 (empty spiracles homeobox 2)
- Tfap2a (transcription factor AP-2, alpha)
- Hmx1 (H6 homeobox 1)
- Tshz1 (teashirt zinc finger family member 1)
- Rpl38 (ribosomal protein L38)
- Dlx5 (distal-less homeobox 5)
- Morc2a (microrchidia 2A)
- Pou3f3 (POU domain, class 3, transcription factor 3)
- Foxi3 (forkhead box I3)
- Rspo2 (R-spondin 2)
- Prrx1 (paired related homeobox 1)
- Nsun2 (NOL1/NOP2/Sun domain family member 2)
- Fbln1 (fibulin 1)
- Nisch (nischarin)
- Pax8 (paired box 8)
- Hspg2 (perlecan (heparan sulfate proteoglycan 2))
- Pou3f4 (POU domain, class 3, transcription factor 4)
- Wdr19 (WD repeat domain 19)
- Dlx1 (distal-less homeobox 1)
- Brd2 (bromodomain containing 2)
- Tnfrsf11b (tumor necrosis factor receptor superfamily, member 11b (osteoprotegerin))
- Sh3pxd2a (SH3 and PX domains 2A)
- Msx1 (msh homeobox 1)
- Dlx6 (distal-less homeobox 6)
- Ece1 (endothelin converting enzyme 1)
- Fgf9 (fibroblast growth factor 9)
- Kl (klotho)
- Actn4 (actinin alpha 4)
- Edn1 (endothelin 1)
- Foxc2 (forkhead box C2)
- Gas1 (growth arrest specific 1)
- Sh3pxd2b (SH3 and PX domains 2B)
- E2f4 (E2F transcription factor 4)
- Ank (progressive ankylosis)
- Ids (iduronate 2-sulfatase)
- Smg9 (SMG9 nonsense mediated mRNA decay factor)
- Pgap1 (post-GPI attachment to proteins 1)
- Nxn (nucleoredoxin)
- Muc5b (mucin 5, subtype B, tracheobronchial)
- Six1 (sine oculis-related homeobox 1)
- Gata3 (GATA binding protein 3)
- Gli2 (GLI-Kruppel family member GLI2)
- Ednra (endothelin receptor type A)
- Enpp1 (ectonucleotide pyrophosphatase/phosphodiesterase 1)
- Polb (polymerase (DNA directed), beta)
- Ror2 (receptor tyrosine kinase-like orphan receptor 2)
- Chrd (chordin)
- Tcof1 (treacle ribosome biogenesis factor 1)
- Dlx2 (distal-less homeobox 2)
- Otx2 (orthodenticle homeobox 2)
- Pax9 (paired box 9)
- Efnb1 (ephrin B1)
- Gdf6 (growth differentiation factor 6)
- Gsc (goosecoid homeobox)
- Eya1 (EYA transcriptional coactivator and phosphatase 1)
- Adamts3 (ADAM metallopeptidase with thrombospondin type 1 motif 3)
- Nkx3-2 (NK3 homeobox 2)
- Hoxa1 (homeobox A1)
- Bmper (BMP-binding endothelial regulator)
- Gas2l2 (growth arrest-specific 2 like 2)
- Pitx1 (paired-like homeodomain transcription factor 1)
- Gja1 (gap junction protein, alpha 1)
